Organism: Caenorhabditis elegans
Source: WormBase anatomy annotations

Genes expressed here (3):
- hcp-3 (Histone H3-like centromeric protein hcp-3): uncertain, WBPaper00005281
- elt-6 (Transcription factor elt-6): WBPaper00004833
- egl-18 (Putative transcription factor egl-18): WBPaper00004833

Structure: ABaraaaapaa
embryonic cell
Identifier: WBbt:0006719
Parent terms: is a apoptotic cell; is a embryonic cell
